Disease: Vitamin D Deficiency
Species: Rattus norvegicus
Database: Rat Genome Database disease ontology annotations
Description: A nutritional condition produced by a deficiency of VITAMIN D in the diet, insufficient production of vitamin D in the skin, inadequate absorption of vitamin D from the diet, or abnormal conversion of vitamin D to its bioactive metabolites. It is manifested clinically as RICKETS in children and OSTEOMALACIA in adults. (From Cecil Textbook of Medicine, 19th ed, p1406)
Identifier: DOID:9006359
Synonyms: Vitamin D Deficiencies
Parent terms: is a Avitaminosis
Child terms with annotated genes: rickets (33)
Evidence codes: IDA direct assay; IEP expression pattern; ISO sequence orthology

Genes annotated directly (19):
- Cyp24a1 (cytochrome P450, family 24, subfamily a, polypeptide 1): IEP PMID:26694996; ISO PMID:25448751
- Vcam1 (vascular cell adhesion molecule 1): ISO PMID:22677566
- Insig2 (insulin induced gene 2): IEP PMID:26694996
- Cyp2r1 (cytochrome P450, family 2, subfamily r, polypeptide 1): ISO PMID:25448751; ISO PMID:31814925; ISO PMID:34906413
- Vdr (vitamin D receptor): ISO PMID:25448751; ISO from CTD PMID:9525346 | susceptibility, ISO PMID:30683615
- Dhcr7 (7-dehydrocholesterol reductase): ISO PMID:31814925
- Sult2a1 (sulfotransferase family 2A member 1): IEP PMID:26694996
- Cyp27b1 (cytochrome P450, family 27, subfamily b, polypeptide 1): ISO PMID:25448751 | susceptibility, ISO PMID:18476984
- Ldlr (low density lipoprotein receptor): IEP PMID:26694996
- Srebf2 (sterol regulatory element binding transcription factor 2): IEP PMID:26694996
- Gc (vitamin D binding protein): ISO PMID:23076388; ISO PMID:25448751; ISO PMID:31814925 | susceptibility, ISO PMID:39599636
- Lrp2 (LDL receptor related protein 2): ISO from CTD PMID:10052453
- Nr4a2 (nuclear receptor subfamily 4, group A, member 2): IEP PMID:28365874
- Bglap (bone gamma-carboxyglutamate protein): IDA PMID:3105848
- Slfn14 (schlafen family member 14): ISO from ClinVar PMID:25741868
- Dstyk (dual serine/threonine and tyrosine protein kinase): ISO from ClinVar PMID:27657687
- Nadsyn1 (NAD synthetase 1): susceptibility, ISO PMID:22785457
- Retn (resistin): IEP PMID:21994008
- Hmgcr (3-hydroxy-3-methylglutaryl-CoA reductase): IEP PMID:26694996

Further genes annotated to more specific terms (29):
Abcb11, Alpl, Arx, Atp6v0a4, Casr, Ccn6, Clcn5, Ctns, Cyp27b1<em1Thka>, Cyp3a2, Dmp1, Enpp1, Ercc6, Fah, Fam20c, Fbn1, Fgf23, Gatm, Mepe, Ocrl, Phex, Pth, Pth1r, Slc34a1, Slc34a3,
Srd5a3, Vdr<em1Thka>, Vdr<em2Thka>, Wdr72
